Organism: Saccharomyces cerevisiae
Source: YeastEnrichr library GO Molecular Function 2018
Set type: genes annotated to a Gene Ontology molecular function

Genes (70):
- AAD10 (putative aryl-alcohol dehydrogenase)
- AAD14 (putative aryl-alcohol dehydrogenase)
- AAD15 (putative aryl-alcohol dehydrogenase)
- AAD3 (putative aryl-alcohol dehydrogenase)
- AAD4 (putative aryl-alcohol dehydrogenase)
- ADH1 (alcohol dehydrogenase ADH1)
- ADH2 (alcohol dehydrogenase ADH2)
- ADH3 (alcohol dehydrogenase ADH3)
- ADH4 (alcohol dehydrogenase ADH4)
- ADH5 (alcohol dehydrogenase ADH5)
- ADH6 (NADP-dependent alcohol dehydrogenase)
- ARA1 (D-arabinose 1-dehydrogenase (NAD(P)(+)) ARA1)
- ARA2 (D-arabinose 1-dehydrogenase (NAD(P)(+)) ARA2)
- ARI1 (carbonyl reductase (NADPH-dependent) ARI1)
- ARO1 (pentafunctional protein ARO1p)
- AYR1 (acylglycerone-phosphate reductase)
- BDH1 ((R,R)-butanediol dehydrogenase)
- BDH2 (putative dehydrogenase BDH2)
- CBS2 (Cbs2p)
- DSF1 (mannitol dehydrogenase DSF1)
- ERG10 (acetyl-CoA C-acetyltransferase)
- ERG26 (sterol-4-alpha-carboxylate 3-dehydrogenase (decarboxylating))
- ERG27 (3-keto-steroid reductase)
- FAS2 (trifunctional fatty acid synthase subunit FAS2)
- FDH1 (formate dehydrogenase (NAD+))
- FOX2 (bifunctional hydroxyacyl-CoA dehydrogenase/enoyl-CoA hydratase FOX2)
- GCY1 (glycerol 2-dehydrogenase (NADP(+)) GCY1)
- GND1 (phosphogluconate dehydrogenase (decarboxylating) GND1)
- GND2 (phosphogluconate dehydrogenase (decarboxylating) GND2)
- GOR1 (glyoxylate reductase)
- GPD1 (glycerol-3-phosphate dehydrogenase (NAD(+)) GPD1)
- GPD2 (glycerol-3-phosphate dehydrogenase (NAD(+)) GPD2)
- GRE2 (methylglyoxal reductase (NADPH-dependent) GRE2)
- HIS4 (trifunctional histidinol dehydrogenase/phosphoribosyl-AMP cyclohydrolase/phosphoribosyl-ATP diphosphatase)
- HMG1 (hydroxymethylglutaryl-CoA reductase (NADPH) HMG1)
- HMG2 (hydroxymethylglutaryl-CoA reductase (NADPH) HMG2)
- HOM6 (homoserine dehydrogenase)
- ILV5 (ketol-acid reductoisomerase)
- IMD2 (IMP dehydrogenase IMD2)
- IMD3 (IMP dehydrogenase IMD3)
- IMD4 (IMP dehydrogenase IMD4)
- LEU2 (3-isopropylmalate dehydrogenase)
- LYS12 (homoisocitrate dehydrogenase)
- MAE1 (malate dehydrogenase (oxaloacetate-decarboxylating))
- MAN2 (putative mannitol dehydrogenase)
- MDH1 (malate dehydrogenase MDH1)
- MDH2 (malate dehydrogenase MDH2)
- MDH3 (malate dehydrogenase MDH3)
- OAR1 (3-oxoacyl-)
- ORA1 (oxidoreductase)
- PAN5 (2-dehydropantoate 2-reductase PAN5)
- RIB7 (2,5-diamino-6-(ribosylamino)-4(3H)-pyrimidinone 5'-phosphate reductase)
- SER3 (phosphoglycerate dehydrogenase SER3)
- SER33 (phosphoglycerate dehydrogenase SER33)
- SFA1 (bifunctional alcohol dehydrogenase/S-(hydroxymethyl)glutathione dehydrogenase)
- SOR1 (L-iditol 2-dehydrogenase SOR1)
- SOR2 (L-iditol 2-dehydrogenase SOR2)
- TDA5 (Tda5p)
- TSC10 (3-dehydrosphinganine reductase)
- XYL2 (D-xylulose reductase XYL2)
- YDL114W (short-chain dehydrogenase/reductase)
- YDL124W (aldo-keto reductase superfamily protein)
- YDR541C (carbonyl reductase (NADPH-dependent))
- YGL039W (carbonyl reductase (NADPH-dependent))
- YGL185C (putative hydroxyacid dehydrogenase)
- YJR096W (aldo-keto reductase superfamily protein)
- YPL088W (aldo-keto reductase superfamily protein)
- YPL113C (glyoxylate reductase)
- YPR1 (trifunctional aldehyde reductase/carbonyl reductase (NADPH)/glucose 1-dehydrogenase (NADP(+)) YPR1)
- ZWF1 (glucose-6-phosphate dehydrogenase)

Set: oxidoreductase activity, acting on the CH-OH group of donors, NAD or NADP as acceptor (GO:0016616)
